Organism: Homo sapiens
Source: miEAA, miRTarBase mature

microRNAs (1):
- hsa-miR-26b-5p

microRNA set: DEFA1
